Organism: Homo sapiens
Source: Enrichr library GO Biological Process 2026
Set type: genes annotated to a Gene Ontology biological process
Resource: http://www.geneontology.org/

Genes (58):
ALOX15B, BAG6, BLTP1, BRD1, BRPF1, BRPF3, CCSAP, CD24, CDK1, CUL4A, CUL4B, DCAF13, DDB1, DHX36, DNTTIP1, DR1, DUSP6, EHMT1, GATA3, GBX1, GBX2, GFI1B, HDAC1, HDAC2, HPSE,
ING5, INSR, KAT14, KAT2A, KAT2B, KAT6A, KAT6B, LAMA5, LAMB1, LAMC1, MBIP, MEAF6, MIDEAS, MPL, MYSM1, NIPBL, OAS2, PKP3, PTN, RAB14, RACGAP1, RBX1, SCX, SGF29, SOX17,
SPAAR, TADA2A, TADA3, THPO, TRIP12, WDR5, YEATS2, ZZZ3

Gene list: Regulation of Multicellular Organismal Development (GO:2000026)
